Organism: Mus musculus
Source: MSigDB 2026.2.Mm, Mammalian Phenotype Ontology

Members (33):
Mtnr1a, Alpl, Ncoa1, Bbln, Cnot3, Ciita, Cyp19a1, Gnptab, Ibsp, Cldn18, Ppard, Stat1, Cebpb, Tob2, Tmem178, Inpp4b, Usp1, Scube3, Col1a1, Il1r1, Slc24a3, Gsk3b, Notch2, Sfrp4, Iapp,
Pls3, Fosl2, Wwox, Lif, Dpp3, Nlrp3, Spon1, Bmal1

Set: MP_INCREASED_BONE_RESORPTION
greater than average amount of degradation of the organic and inorganic phases of bone by absorption, usually by the abnormal function or number of osteoclasts
Exact source: MP:0004992
